Organism: Homo sapiens
Source: Harmonizome dataset TargetScan Predicted Conserved microRNA Targets
Set type: microRNA
Association: target gene-microRNA associations predicted using conserved miRNA seed sequences
Measurement: association by computational motif search

Genes (99):
HAS3, VPS36, SMC2, OCIAD1, IPO11, MED13, N4BP2, CTNNB1, MITF, TMPO, TET3, HEXIM1, SMCO4, ARHGAP29, CCNJ, SRSF10, CXCL12, TAOK1, KMT2C, ATRN, SGCZ, GMFB, MOCS1, RNF170, TOB2,
LYPD6, COL4A1, CCL4L1, CCL4L2, CCL4, SYT9, ZC3H7B, MAPK10, PDGFRA, RSF1, CDCA8, ELMO1, LSAMP, SLC24A2, ATXN1, PIH1D2, ENAH, VAMP4, SLC39A10, ZFHX3, MARCKSL1, CACNG3, PDE2A, GID4, MED26,
LRRC4, FURIN, APPBP2, LDHAL6A, ASB7, NMT1, EPB41L1, SLC5A12, ABHD4, COQ10B, WIPF2, FOXO1, TTC14, AMMECR1L, ZNF219, SAR1A, PIK3C2A, TIMP2, COL1A1, OPN5, SH2D2A, CISD3, FBXL20, MBD6, FAT2,
RBM20, STK32B, DCLK1, ZNF740, FAF2, HDLBP, SH3TC2, SETBP1, PPARGC1B, TMEM181, DCX, PAX2, CLCN5, APBA1, PAG1, CBL, GAB1, PCGF3, RASL10B, SLAIN2, ORC4, ZMAT3, ZIC4, FBXL18

Gene set: hsa-miR-3619-3p
Link: http://www.targetscan.org/cgi-bin/targetscan/vert_70/targetscan.cgi?mirg=hsa-miR-3619-3p
